Organism: Homo sapiens
Source: Enrichr library DisGeNET
Set type: genes associated with a disease
Resource: https://www.disgenet.org

Genes (814):
PRKD1, MIR195, TRPC6, NOS3, POLK, TCF7L2, AMPD1, GATA4, RND3, RET, NFE2L2, NPPC, GRK3, GJA1, LIFR, PLAT, ELN, DPYD, MIR199A1, CYP2B6, PLCG1, CYP2J2, SGK1, NEXN, CD69,
ADIPOQ, NR2E3, SOX3, TRIM72, SRI, FST, APLNR, PDK4, OPN1MW2, CYP2E1, ESRRA, ROCK1, HTT, CHDH, DPYS, ISG15, IGF2, MAPKAPK2, ABCC9, XIRP2, RYR1, OPN1MW3, CCL2, YY1, ARC,
MIR340, SUGT1, FGF4, XBP1, ADORA2A, CXCL12, RNA18SN5, ADM, SGTA, TMEM43, PINK1, NOX5, CTTN, FXN, ADRB2, NOS1, BMP4, PSMB8, HMOX1, CNOT3, MT-ND6, KCNE1, IL16, RNF111, ECD,
MIR499A, GPD1L, SEMA4D, UTS2, STIM1, AIMP2, RYR3, CRISP2, APLN, SELP, PRH1, EPO, APOC1, NCF1, LRPPRC, PPARD, CPT2, REN, NPPB, P2RX4, RPL32, ABCC6, MYH6, GRK2, DAG1,
HBA2, SGCD, MECP2, EDNRB, SPP1, CASP3, EPG5, P2RX1, CXCL16, ALB, STAT3, ITPK1, ATP2A1, SERPINE1, MIR328, MDH2, TXN, GNE, STC1, CERT1, TWIST1, MEF2A, TUBB, PTGS1, PGK1,
HADHA, AVPR2, BMPR2, JUP, ILF3, VHL, DCN, APELA, FSD1L, INS, PIN1, MAS1, IGFBP4, MIR425, GHSR, LGALS3, PTX3, KIF1B, ACAD9, FKBP1B, AXL, MAPK9, MIR27B, LUC7L3, MLEC,
FDPS, RAB1A, CMA1, TNFRSF11B, PIK3CD, RGS4, ERBB4, NFKB1, OPRM1, CORIN, MAP3K20, FTO, AKR1B1, ENAH, PDS5A, GLP1R, GCG, XIAP, PIK3CB, IL10, FLNC, MIR199A2, DNMT1, NOTCH3, CASQ2,
LOC105379861, ARRB1, ADRB3, SUMO1, RYR2, LIPC, NDUFS6, NSMCE2, FLNA, STAT4, CDK16, MED1, CAD, APOE, RBP4, FBLN5, SLC17A5, TIMP3, GLA, FABP4, HSPA4, UCP1, PIK3CG, IL18, UCN2,
MYLK, TPCN2, DDR1, TNNT2, TP53, CMTM7, DES, LOX, JARID2, BIRC5, TNC, ACAN, NCAM1, MIR142, DMD, ZCCHC8, GORASP1, ZFHX3, ERBB2, GOLGB1, GNAQ, MFN2, RMDN2, NME3, CCL19,
PDS5B, CX3CR1, ZC3H12A, SLC3A2, SIRT3, ALYREF, SOD2, TAFAZZIN, ATP2A2, TERF2, MIR126, TFR2, SIK3, KLF15, KCNK2, PLOD1, GPX4, IFNG, CAV3, SCD, NISCH, PIM1, CLCNKA, CRP, TRAF3,
TM7SF2, TIMP1, ID2, MUC16, OPN1MW, CIDEA, MIR21, IDS, RMDN3, CDK15, MITF, VEGFA, TTN, EDN1, AGTR1, OGT, CALM1, NR3C1, IL17A, SCG2, LCN2, DPP4, TIMP2, PKD1, TH,
IFIH1, HIF1A, MIR324, CDS2, HAND1, IL6ST, SPTBN1, MIR539, RNF19A, ERBIN, PLD2, ALAS2, EGFR, PDE9A, COL11A2, ATP2B1, LOC107984055, PEX7, PPARG, SLC6A2, HBA1, TNFRSF1B, SDHD, CHRM4, NPR1,
CS, CEP19, MOK, MALAT1, SDS, NPY, SLC6A4, ISL1, HOPX, MT-TV, MT-TE, BAZ1B, MIR22, IL18BP, GAB1, S1PR1, MAML3, ITGB1, HSPB1, MARCKSL1, CALM3, PDPK1, NOS1AP, CTSB, RENBP,
GNL2, MUC2, MT-TS1, MIR423, MIR17, SGCG, HNRNPD, ADAMTSL2, MT-TW, GP6, CCR2, MIR675, FOSL1, NFATC2, CST3, RPS19, RAC1, FBN1, MIR199B, POLDIP2, ACTC1, PPARGC1A, ACACA, ENG, QRSL1,
CHPT1, OGA, GCKR, TOP2B, TBK1, DNM1L, HJV, AKT1, NR1I2, LGALS16, ALOX12, LY75, PPP2R1A, PRDM16, ANKRD1, AQP2, NPTXR, ATM, GIGYF1, GH1, LONP1, KCNH2, TNNI3, TPCN1, P2RY2,
ADAMTSL1, KAT8, PRKAG2, PCK1, BNIP3, ENDOG, UTRN, NGF, MIR342, SOD1, FGF2, MIR23A, ATP5F1A, FRMD4B, NOX4, BDNF, PIK3CA, RBM20, MMP12, SPZ1, CCR7, MT-TF, COL1A2, CSF2, PKD2,
NR3C2, SCARB2, MIR100, GABPA, MYL7, PRDX3, S100A1, DUOX2, MSTN, EDNRA, PPIG, MT-TK, MAP2K3, ARRB2, CYP11B1, SLC18A3, CISH, PTPA, PEBP1, PTN, CFD, NR4A1, IRF1, TOMM70, TMEM70,
ABCA4, SUGP1, MLIP, ADD1, MMP2, MME, CSRP3, HDAC5, BECN1, PRRT2, MYOD1, ERN1, DBH, PPP1R1A, APCS, MT-ND1, RAMP2, PKP2, SYBU, MT-CYB, F2RL1, TRIM37, MAP3K14, LUM, KLF14,
RETN, HSF1, AGTR2, CCL21, GSN, RELA, PARP1, TRPM4, ZBTB17, HP, GRHL1, ATP2B4, ARID1A, RMC1, VCL, VPS51, ITPR2, MT-TQ, GNB3, MMP8, GATM, APOA1, POMC, MMP9, ACE2,
RACK1, MAP2K7, ATP1A3, FADS1, TPM1, CNP, KCNJ5, ABCB1, NPY4R, CCK, HCRTR2, CYBB, MT-CO3, TNNI3K, KNG1, AGT, NRIP1, HTR4, MAP3K12, ABCG2, SLC25A26, TNF, SLC27A6, FTH1, HSPB7,
CD68, HFE, LILRB1, MIR34A, PDK1, CHEK2, PLN, FKRP, CASP1, IL4, SOAT1, NNT, COPD, BAX, MT-CO2, TLR4, GRK5, TPI1, CAST, PRKCB, MT-TT, PTEN, SCN5A, HDAC4, NFATC4,
PURB, P2RX7, PPA1, THBS1, KCNIP2, EPHA3, MT-TL1, CDK9, PRKAR2B, CDH15, MIR137, DUSP1, CHRNA4, SLC6A8, TCHP, MIR4491, RAB3GAP2, PRSS55, FSD1, MAP3K13, MMRN1, PSEN1, IL6, NRG1, BRCA1,
PPA2, HTR2A, ADRA2C, GSK3B, FOS, CD36, GPT, CLIC2, BCL2, TF, CYP2D6, EPHX2, SLC33A1, MT-TC, CP, IGF1, ELOVL6, SEMA5B, ZFPM2, CRK, VWF, MIR216A, CFAP97, WRN, BAD,
CDKN1A, OGN, MPO, SLC2A1, NRF1, IL6R, FOXC1, LIF, ADCY6, ANXA6, SLC52A1, P4HB, PPARA, ECE1, MIR99A, SUMO3, PDE5A, NFE2L1, HGF, PPP3CA, POSTN, PRKCA, TFAM, CCN2, MYOCD,
RTEL1, GDF15, ACE, ANGPT1, ALOX15, SDHB, CSF3, CX3CL1, SRF, MMP3, VPS4A, MAPK8, PTGS2, MT-TS2, SERPINA3, NPY4R2, PTH, SLN, THBS2, DECR1, NPR2, CLCN3, IL1A, UGT1A1, HCN2,
RMDN1, DGAT1, BEST1, MMP14, GTPBP3, HAND2, RBM25, TGFB1, EIF3K, CTF1, CAT, ATF3, ITPR1, NPPA, MEF2C, DSP, PGF, BRD1, FSTL1, CDS1, ANK2, PHYH, FOXM1, EYA4, PRL,
SLC30A3, DTNA, CHGA, ILK, MMP13, SIRT1, FRZB, DNER, NLN, DNM2, DNAJC19, MAP4K5, BACE1-AS, SDC4, PTHLH, GRAP2, APRT, FASN, ANXA5, MTPN, RNLS, LMNA, RHOU, NOS2, SLC7A1,
GRK1, NAMPT, SLC8A1, PGR-AS1, VEGFB, TBPL1, TRPC3, ENPP1, ALMS1, SOD3, ELAC2, ADRB1, SCN8A, XRCC6, NES, GNPTAB, ISYNA1, CNN1, GPR17, MIR18A, BIN1, PON1, RBFOX1, SLC2A10, MYLK2,
TLX2, IL1B, CALM2, SLC22A5, DHRS7C, ALDH2, MYBPC3, TIMP4, G6PD, MIR665, HTR2B, HMGB1, MMP1, CALCR, UCP3, PRH2, PRKACG, MIR25, ZKSCAN7, BMPR1A, GLB1, AVPR1A, MIR214, CPT1A, DUOX1,
AVP, PLCD1, MIR150, DAPK2, PTK2B, OPN4, NOX1, COL1A1, MT-ND5, CILK1, MT-CO1, XDH, SMAD1, ATXN1, GATAD1, PSEN2, MANF, AGER, SLC2A4, CYP11B2, GHRL, SETD2, ANXA2, CAMK2D, LPA,
CASP12, HADHB, TRPC1, SLC9A1, CSF1, MIR208B, DYNLL1, AHSA1, IKBKG, IL13RA1, PPARGC1B, DENR, GC, PRKAR1A, SEMA6A, MIR134, PDC, PDE3A, POLR2A, CXCR4, CD44, CRMP1, TNFRSF1A, DNAH8, LEP,
TCL1A, ANGPT2, TFRC, MTOR, EHD3, TJP1, TTR, MYH7, SUMO2, FSTL3, BAG3, TLK1, CALR, PRMT5, CXCL2, HRC, PBK, OLR1, PITX2, ACLY, OPA1, SYT1, MAPK1, DNASE1, GDE1,
GSR, UCP2, CNR2, S100B, BNIP3L, DIO3, NGFR, MSC, AK6, ARG1, HAMP, MAPK14, ANG, WNK1

Gene list: Heart failure
